Phenotype: testis sheath
Species: Drosophila melanogaster
Database: FlyBase phenotype annotations (phenotypic class, or the anatomical structure affected)
Description: This testis sheath consists of an outer epithelial layer of pigment cells and a thin, circumferential layer of muscle cells, separated from each other by a basal lamina. A second basal lamina separates the muscle layer from the testis lumen. It forms during the pupal stage both from cells of the testis and from cells of the genital disc (Kozopas et al., 1998).
Identifier: FBbt:00004955
Parent terms: is a gonadal sheath; is a male-specific anatomical entity; part of testis
Child terms with annotated genes: testis sheath muscle cell (3); terminal epithelium of testis (1); testis sheath epithelial cell (2)

Genes whose perturbation gives this phenotype (2):
- g (garnet): g<50e> PMID:10659786; g<2> PMID:10659786; g<P-Rev2> PMID:10659786; 5 more
- Wnt2 (Wnt oncogene analog 2): Wnt2<L> PMID:9553045; Wnt2<K> PMID:9553045; Wnt2<O> PMID:9553045; 7 more

Further genes annotated to more specific terms (4):
CNT1, east, msi, w
